# hereditary spastic paraplegia 35

Organism: Rattus norvegicus
Source: Alliance of Genome Resources disease annotations
Evidence codes: IEA electronic annotation

A hereditary spastic paraplegia that has material basis in mutation in the FA2H gene on chromosome 16q23.1.

Associated genes (1):
- Fa2h (fatty acid 2-hydroxylase): implicated via orthology, IEA based on FA2H (Hsa), Fa2h (Dme), Fa2h (Mmu)

Identifier: DOID:0110786
Synonyms: autosomal recessive spastic paraplegia 35; autosomal recessive spastic paraplegia 35, with or without neurodegeneration; autosomal recessive spastic paraplegia type 35; dysmyelinating leukodystrophy and spastic paraparesis; dysmyelinating leukodystrophy and spastic paraparesis with or without dystonia; FA2H-RELATED CONDITION
Parent terms: is a autosomal recessive disease; is a hereditary spastic paraplegia
